# decreased microglial cell number

Organism: Rattus norvegicus
Source: Rat Genome Database, Mammalian Phenotype annotations

reduced number of the small, migratory, phagocytic, interstitial cells derived from myeloid progenitor cells and found in the parenchyma of the central nervous system

Genes whose perturbation gives this phenotype (2):
- Atm (ATM serine/threonine kinase): PMID:28007901
- Csf1r (colony stimulating factor 1 receptor): PMID:33450391; PMID:30249809

Identifier: MP:0011982
Parent terms: is a abnormal microglial cell morphology
